Trafficking and processing of endosomal TLR
Rattus norvegicus, Reactome, Enrichment Map gene sets

Identifier: 10186069
Note: members projected from human orthologs

Genes (12):
Cnpy3 Cts7l2 Ctsb Ctsk Ctsl Ctss Hsp90b1 Lgmn Tlr7 Tlr8 Tlr9 Unc93b1
